Disease: hereditary spastic paraplegia 30A
Species: Homo sapiens
Database: Rat Genome Database disease ontology annotations
Description: A hereditary spastic paraplegia 30 that has material basis in heterozygous mutation in the KIF1A gene on chromosome 2q37.
Identifier: DOID:0070647
Synonyms: autosomal dominant spastic paraplegia 30; autosomal dominant spastic paraplegia 30A; spastic paraplegia 30A; SPG30A
Parent terms: is a autosomal dominant disease; is a hereditary spastic paraplegia 30
Evidence codes: IAGP association of genotype and phenotype

Genes annotated directly (1):
- KIF1A (kinesin family member 1A): IAGP from ClinVar; IAGP from OMIM; IAGP from ClinVar PMID:16199547; 9 more
